# bundle of His cell to Purkinje myocyte communication

Organism: Mus musculus
Source: Gene Ontology annotations
Aspect: biological process
Evidence codes: IEA electronic annotation

The process that mediates interactions between a bundle of His cell and its surroundings that contributes to the process of the bundle of His cell communicating with a Purkinje myocyte in cardiac conduction. Encompasses interactions such as signaling or attachment between one cell and another cell, between a cell and an extracellular matrix, or between a cell and any other aspect of its environment.

Genes annotated directly (1):
- Tnni3k (TNNI3 interacting kinase): involved in, IEA

Further genes annotated to more specific terms (13):
Dsp Scn10a Dsc2 Ctnna3 Kcna5 Dsg2 Trpm4 Tbx5 Cacna2d1 Pkp2 Jup Scn5a Gja5

Identifier: GO:0086069
Synonyms: bundle of His cardiac muscle cell to Purkinje myocyte communication; ventricular conduction system cell to cell communication
Parent terms: is a cell communication involved in cardiac conduction
Child terms with annotated genes: bundle of His cell to Purkinje myocyte signaling (5); bundle of His cell to Purkinje myocyte communication by electrical coupling (2); bundle of His cell-Purkinje myocyte adhesion involved in cell communication (6)
